Organism: Homo sapiens
Source: Harmonizome dataset GO Biological Process Annotations 2025
Set type: biological process
Association: gene-biological process associations from curated gene annotations
Measurement: association by literature curation

Genes (18):
ABHD12, ABHD12B, ABHD16A, ABHD16B, AGXT2, ALDH4A1, CHAC1, CHAC2, DPEP1, GGACT, GGT1, GGT5, GGT7, GOT2, HOGA1, PCYOX1, PRODH, SARDH

Gene list: modified amino acid catabolic process
Link: http://amigo.geneontology.org/amigo/term/GO:0042219
